Organism: Canis lupus familiaris
Source: Gene Ontology annotations
Aspect: biological process
Evidence codes: IBA biological aspect of ancestor

Genes annotated directly (1):
- FFAR4 (free fatty acid receptor 4): involved in, IBA

Further genes annotated to more specific terms (22):
- A0A8I3NNM4
- A0A8I3NW76
- CPLX3 (complexin 3)
- EDN1 (endothelin 1)
- EXOC3L1 (exocyst complex component 3 like 1)
- GHRH
- HNF1A (HNF1 homeobox A)
- HNF1B (HNF1 homeobox B)
- INHBA (inhibin subunit beta A)
- KCNQ1 (potassium voltage-gated channel subfamily Q member 1)
- MAFA (MAF bZIP transcription factor A)
- NIBAN2 (niban apoptosis regulator 2)
- PRKACA (protein kinase cAMP-activated catalytic subunit alpha)
- PTPRN (protein tyrosine phosphatase receptor type N)
- RAB11FIP2 (RAB11 family interacting protein 2)
- RAB1A (RAB1A, member RAS oncogene family)
- RAB3A (RAB3A, member RAS oncogene family)
- SLC18A2 (solute carrier family 18 member A2)
- SLC30A8 (solute carrier family 30 member 8)
- SNAP23 (synaptosome associated protein 23)
- VIP (vasoactive intestinal peptide)
- WNK4 (WNK lysine deficient protein kinase 4)

GO term: hormone secretion
The regulated release of hormones, substances with a specific regulatory effect on a particular organ or group of cells.
Identifier: GO:0046879
Parent terms: is a hormone transport; is a signal release
Child terms with annotated genes: histamine secretion involved in inflammatory response (2); peptide hormone secretion (17); gonadotropin secretion (1); steroid hormone secretion (3)
